Organism: Homo sapiens
Source: Harmonizome dataset CTD Gene-Disease Associations
Set type: disease
Association: gene-disease associations by manual literature curation
Measurement: association by literature curation

Genes (14):
- HPCAL4 (hippocalcin like 4)
- KCND3 (potassium voltage-gated channel subfamily D member 3)
- RUNX1T1 (RUNX1 partner transcriptional co-repressor 1)
- CLIC1 (CLIC family member 1)
- SYNE1 (spectrin repeat containing nuclear envelope protein 1)
- CHRNA3 (cholinergic receptor nicotinic alpha 3 subunit)
- PER1 (period circadian regulator 1)
- VWF (von Willebrand factor)
- CCR5 (C-C motif chemokine receptor 5)
- CALM1 (calmodulin 1)
- GAP43 (growth associated protein 43)
- IGFBP2 (insulin like growth factor binding protein 2)
- NTRK2 (neurotrophic receptor tyrosine kinase 2)
- KLF4 (KLF transcription factor 4)

Gene set: Thromboangiitis Obliterans
OMIM mapping confirmed by DO. [LS]. (Human Disease Ontology, DOID_12918)
Link: http://ctdbase.org/detail.go?type=disease&acc=MESH:D013919
